ART5 (Saccharomyces cerevisiae): relations recorded in curated interaction databases

ART5 interacts with ADH1 (IntAct) [PMID 16429126]; ATG13 (IntAct) [PMID 17559233]; CCR4 (BioGRID) [PMID 29158339]; CCT4 (IntAct) [PMID 19536198]; CDC25 (IntAct) [PMID 17559233]; CDH1 (IntAct) [PMID 17559233]; HLR1 (IntAct) [PMID 17559233]; LRE1 (IntAct) [PMID 17559233]; LSP1 (IntAct) [PMID 17559233]; MAF1 (IntAct) [PMID 17559233]; MCM10 (IntAct) [PMID 17559233]; MHP1 (IntAct) [PMID 17559233]; MKS1 (IntAct) [PMID 17559233]; NPR1 (IntAct) [PMID 17559233]; PCF11 (IntAct) [PMID 14690591]; PEF1 (IntAct) [PMID 17559233]; PTK1 (IntAct) [PMID 17559233]; PTK2 (IntAct) [PMID 17559233]; RAI1 (IntAct) [PMID 17559233]; RBL2 (IntAct) [PMID 17559233]; RCN2 (IntAct) [PMID 17559233]; ROD1 (IntAct) [PMID 17559233]; RPS3 (IntAct) [PMID 17559233]; RRP1 (IntAct/BioGRID) [PMID 16554755]; SAP1 (IntAct) [PMID 17559233].
ART5 interacts with SLX4 (IntAct) [PMID 17559233]; SND1 (IntAct) [PMID 17559233]; SNT1 (IntAct) [PMID 17559233]; SSA1 (IntAct) [PMID 17559233, 19536198]; SSA2 (IntAct) [PMID 16429126, 17559233, 19536198]; SYT1 (IntAct) [PMID 17559233]; TWF1 (IntAct/BioGRID) [PMID 20489023]; UTP6 (IntAct) [PMID 17559233]; XBP1 (IntAct) [PMID 17559233].